Set: imipramine CTD 00006140
Species: Homo sapiens
Database: Enrichr library DSigDB
Set type: genes related to a drug: targets, kinase assay hits, perturbation signatures and literature links
Resource: http://tanlab.ucdenver.edu/DSigDB/DSigDBv1.0/

Genes (42):
ADRB2, ALB, ASAH1, ASNS, CASP3, CASP7, CYP1A2, CYP2C19, CYP2C9, CYP2D6, CYP3A4, DEPP1, DNAJC5, DRD1, EHMT2, FABP1, FNDC4, GDPD3, GSTP1, HMGCS1, HPN, INHBE, KCNH1, KCNH2, LSS,
NR0B2, NUPR1, ORM2, PARP1, POMC, SCD, SERPINA3, SLC22A2, SLC22A3, SLC2A3, SLC47A1, SREBF1, SREBF2, TAGLN, TDP1, UGT1A4, WIPI1
